Cecr2
Mus musculus, miEAA, NPInter mature

microRNAs (3):
- mmu-miR-409-3p
- mmu-miR-342-3p
- mmu-miR-205-5p
